Organism: Xenopus tropicalis
Source: Gene Ontology annotations
Aspect: cellular component
Evidence codes: IBA biological aspect of ancestor

Genes annotated directly (3):
- pmpca: part of, IBA
- pmpcb: part of, IBA
- uqcrc1 (ubiquinol-cytochrome c reductase core protein 1): part of, IBA

GO term: mitochondrial processing peptidase complex
A protein complex consisting of a regulatory subunit (alpha-MPP) and a catalytic subunit (beta-MPP) that catalyzes the release of N-terminal targeting peptides from precursor proteins imported into the mitochondrion.
Identifier: GO:0017087
Parent terms: is a mitochondrial protein-containing complex; is a endopeptidase complex; part of mitochondrial matrix
